# ZNF559 (zinc finger protein 559)

Organism: Homo sapiens
Source: ChEA3 tissue library, colon
Content: genes co-expressed with the factor in samples of this tissue

Co-expressed genes (300):
SHC4 ZNF37BP UNC80 FAM227A WHAMMP2 KCNB1 ZSCAN30 FAM186A ZNF333 NPAP1 CYP46A1 CYB5R5 WHAMMP3 CFAP69 INTU TPH2 RP11-749H20.3 POU5F2 CCDC144A TIGD1 ASPA FRK PGBD2 RP11-169L17.3 ZNF562
TCTN1 ARHGAP28 CTD-2554C21.2 ADAM32 SNTN ZNF37A CFAP251 NEGR1 KLRD1 FGF13 METTL8 KLF8 AP002962.1 RHD FAM241A CCDC30 STK33 MAGI2 PLEKHA5 HTN1 TEX9 KYNU CFAP92 DDHD1 CLN5
ZNF660 FBXW12 CFL1P1 ERVW-1 AL023806.1 SCD5 TRAPPC3L DYNAP MIPOL1 RGSL1 DMC1 ZFP82 TPTE2P2 EYS SLC16A7 KIR3DX1 CCDC122 SPTLC3 PUS7L ZNF780A OR11A1 ABCA9 TTC7B CCDC38 TMC2
SPATA6L TP63 KIAA2012 ZNF445 FAM228B NXNL2 EFCAB6 ZNF480 ZNF829 FNTA XRCC2 RPAP2 SERPINB10 ZNF667 ZNF621 GALR1 CYP4F8 SSTR2 ZNF101 FBXO15 AKR1B15 RP11-74M13.4 ZNF471 ZNF382 TMEM213
LCLAT1 ANKRD20A19P TCAF2 EFCAB3 ZDHHC15 KCNMB3 RP11-386I23.1 SRD5A1 CNR2 CEP126 SLC1A6 CCDC125 PLEKHA1 WTIP S100PBP TOGARAM2 IQCF3 SCART1 NTRK3 OLA1P3 SCRG1 ZNF430 SLFN12L ZNF530 CACNG8
ZNF493 ADAMTS16 HNRNPA1P54 NANOG CACNB4 GRM1 RP11-203I2.2 LDHAL6CP CSMD3 AP006285.1 AP006285.2 PLEKHD1 DNAJB7 SUCLG2P4 PLA2G2C ZNF527 KIF6 NFX1 CACNA1A ZFP14 ZNF529 KCNV1 ABRAXAS1 MCF2L2 PIK3C3
RP11-453N18.1 ORC4 BEND6 ANKRD20A3P ZC3H11D BBIP1 CCDC169 RILPL1 AC008072.1 RP5-1000K24.2 FOXL2NB ZNF670-ZNF695 ASB18 HTRA4 LRRC2 ZNF542P ESR2 GPR137C ZNF788P ASB3 COL28A1 PCDHA4 CCL16 ZNF500 EPPIN
MYCBPAP TRMT9B CFAP74 PINLYP DENND2C FAM47E ZNF225 UNC13C SLC7A14 RP11-646I6.3 PKD1L2 PATE4 ACOXL ZNF826P ZFP42 RP11-307A17.2 RNF115 TPRXL ZKSCAN3 RP11-762H8.2 RSKR ZNF891 OPRM1 PIAS2 ZNF774
CEP89 PARP15 SULT1C5P AC000367.1 EFCAB12 SLC4A8 GBP6 KAT7 RP11-58E21.1 GTF2IP7 SLC19A4P ZNF383 SEC14L6 BEND2 PRDM5 MTO1 RP11-77H9.1 RP11-484L7.2 OLAH ALPK1 SV2B SLC4A5 CFAP221 MLANA RAD51D
SLC36A2 APELA OR7A5 NANOGP1 HYDIN AC008132.13 BSND C8orf34 WDPCP HELB AC004076.7 PDE11A RP11-483G21.3 WDR17 PGBD4 RP11-99A14.1 ZP2 OR7D2 DRC8 SRGAP1 L2HGDH CSPG4P12 AC027612.3 SZT2 CASP14
ATP5F1AP10 NEDD4 RAX2 RP4-673D20.3 AP4S1 CYP27C1 SNX31 ZNF470 RPS4XP5 FTO A2ML1 LPIN1 MTRFR CCDC81 ZNF431 SLITRK5 ANKLE1 RBM28 SPEF2 EFCAB10 ZBTB8B CAPS2 SCAND2P TMPRSS11B CHRM5
ADGRD2 TMEM106B LINC02898 RP5-1063M23.3 C1orf87 SLC22A25 ODF2L RP11-678L1.1 ZNF99 CFAP107 TECRL GCSAML CTCFL GADL1 RPGRIP1L SMAD2 USP8 GRM6 GLB1L3 CYSLTR1 AVL9 POTEI ANKRD7 AL022344.2 AP003068.18
